Organism: Homo sapiens
Source: MSigDB 2026.2.Hs, GO biological process

Members (6):
BIRC2, GABARAP, IP6K2, PPIA, TCF25, TRIM44

Gene list: GOBP_REGULATION_OF_PROTEIN_K48_LINKED_UBIQUITINATION
regulation of protein K48-linked ubiquitination
Exact source: GO:0061945
